# polycystic kidney disease 5

Organism: Homo sapiens
Source: GenCC gene-disease validity submissions

Genes (1):
- DZIP1L (DAZ interacting zinc finger protein 1 like): moderate (autosomal recessive, Ambry Genetics); strong (autosomal recessive, Labcorp Genetics (formerly Invitae)) PMID:249264 PMID:28530676; strong (autosomal recessive, PanelApp Australia) PMID:28530676

Identifier: MONDO:0033281
